Relations of Homo sapiens CLEC10A in curated interaction databases, through Pathway Commons

CLEC10A interacts with ACSF2 (IntAct/BioGRID) [PMID 32296183]; ADIPOQ (IntAct/BioGRID) [PMID 32296183]; APOD (IntAct/BioGRID) [PMID 32296183]; BET1 (IntAct/BioGRID) [PMID 32296183]; C3orf52 (IntAct/BioGRID) [PMID 32296183]; CFTR (IntAct) [PMID 35156780]; CLN6 (IntAct/BioGRID) [PMID 32296183]; CST6 (IntAct/BioGRID) [PMID 28514442]; FAM241A (IntAct/BioGRID) [PMID 26186194, 28514442, 33961781]; FMO3 (IntAct/BioGRID) [PMID 32296183]; FXYD6 (IntAct/BioGRID) [PMID 32296183]; GIMAP1 (IntAct/BioGRID) [PMID 32296183]; GNG10 (BioGRID) [PMID 33961781]; GOLM1 (BioGRID) [PMID 33961781]; HS6ST2 (BioGRID) [PMID 33961781]; MALL (IntAct/BioGRID) [PMID 32296183]; NAPB (IntAct/BioGRID) [PMID 32296183]; PEX16 (IntAct/BioGRID) [PMID 32296183]; PRAF2 (IntAct/BioGRID) [PMID 32296183]; SEC22A (IntAct/BioGRID) [PMID 32296183]; SLC38A7 (IntAct/BioGRID) [PMID 32296183]; SMCO4 (IntAct/BioGRID) [PMID 32296183]; TMEM218 (IntAct/BioGRID) [PMID 32296183]; TNF (IntAct/BioGRID) [PMID 32296183]; TRARG1 (BioGRID) [PMID 32296183].
CLEC10A interacts with TSPO (IntAct/BioGRID) [PMID 32296183]; UNC50 (IntAct/BioGRID) [PMID 32296183]; VSTM1 (IntAct/BioGRID) [PMID 32296183]; ZDHHC15 (IntAct/BioGRID) [PMID 32296183]; ZFPL1 (IntAct/BioGRID) [PMID 32296183].